Disease: hereditary spastic paraplegia 8
Species: Homo sapiens
Database: Alliance of Genome Resources disease annotations
Description: A hereditary spastic paraplegia that has material basis in mutation in the KIAA0196 gene on chromosome 8q24.
Identifier: DOID:0110823
Synonyms: autosomal dominant spastic paraplegia 8; autosomal dominant spastic paraplegia type 8; spastic paraplegia 8; spastic paraplegia type 8; SPG 8; SPG8
Parent terms: is a autosomal dominant disease; is a hereditary spastic paraplegia
Evidence codes: IAGP association of genotype and phenotype; IEA electronic annotation

Associated genes (1):
- WASHC5 (WASH complex subunit 5): implicated, IAGP | implicated via orthology, IEA based on Washc5 (Mmu)
